microRNA set: NKD1
Species: Homo sapiens
Database: miEAA, miRTarBase mature

microRNAs (63):
- hsa-miR-1199-5p
- hsa-miR-1249-5p
- hsa-miR-1304-3p
- hsa-miR-1470
- hsa-miR-147a
- hsa-miR-150-5p
- hsa-miR-186-3p
- hsa-miR-1915-3p
- hsa-miR-195-5p
- hsa-miR-216b-5p
- hsa-miR-24-3p
- hsa-miR-3135b
- hsa-miR-3652
- hsa-miR-3664-5p
- hsa-miR-3911
- hsa-miR-4430
- hsa-miR-4438
- hsa-miR-4510
- hsa-miR-4639-3p
- hsa-miR-4693-3p
- hsa-miR-4726-3p
- hsa-miR-4779
- hsa-miR-498-5p
- hsa-miR-5001-3p
- hsa-miR-501-5p
- hsa-miR-5186
- hsa-miR-5193
- hsa-miR-520g-3p
- hsa-miR-520h
- hsa-miR-532-5p
- hsa-miR-548p
- hsa-miR-5581-3p
- hsa-miR-5702
- hsa-miR-574-5p
- hsa-miR-583
- hsa-miR-6077
- hsa-miR-6127
- hsa-miR-6129
- hsa-miR-6130
- hsa-miR-6133
- hsa-miR-644a
- hsa-miR-6504-3p
- hsa-miR-6728-3p
- hsa-miR-6749-3p
- hsa-miR-6751-3p
- hsa-miR-6764-5p
- hsa-miR-6778-3p
- hsa-miR-6791-3p
- hsa-miR-6794-3p
- hsa-miR-6797-5p
- hsa-miR-6807-5p
- hsa-miR-6829-3p
- hsa-miR-6836-3p
- hsa-miR-6840-3p
- hsa-miR-6847-5p
- hsa-miR-6854-5p
- hsa-miR-6867-5p
- hsa-miR-6872-3p
- hsa-miR-6873-5p
- hsa-miR-6890-3p
- hsa-miR-7151-3p
- hsa-miR-744-5p
- hsa-miR-9500
